Gene set: anterior/posterior pattern specification (GO:0009952)
Species: Caenorhabditis elegans
Database: WormEnrichr library Coexpression Predicted GO Biological Process 2018
Set type: genes predicted for the term from their co-expression with genes already linked to it

Genes (200):
ain-1, pkn-1, sucl-1, arx-6, mig-13, ttx-1, ftt-2, eya-1, syd-2, mec-8, C56E6.2, zfp-1, ces-2, lin-40, ebax-1, ceh-37, ddr-1, dpy-27, arf-1, cbp-1, sax-3, dpy-22, epc-1, ags-3, daf-19,
cls-3, sor-1, mec-6, gldi-4, tag-196, eat-16, gei-4, pha-4, csk-1, cog-1, klp-20, fkb-1, nhr-25, let-19, ceh-6, kal-1, magi-1, ptrn-1, vab-23, syx-3, mig-15, plx-2, plr-1, lgl-1, tlp-1,
cam-1, ham-2, atf-2, hsb-1, W03F9.4, spat-3, unc-84, wts-1, hst-3.2, ceh-48, efn-2, dgn-1, madd-2, aqp-2, ceh-30, hmp-1, egl-46, unc-130, unc-62, tbx-2, tsp-21, lin-17, ceh-32, dlg-1, syg-2,
madf-2, ceh-27, hbl-1, mbk-2, ceh-34, daf-1, marc-4, afd-1, cpd-2, lgg-1, cdc-14, cwn-1, apl-1, hmg-1.2, cki-1, nsy-4, elt-6, bet-1, pmk-1, dpy-10, alg-1, apb-1, maea-1, epg-7, asd-2,
jmjd-3.1, nab-1, let-60, col-121, ntl-2.1, ceh-13, coh-1, unc-129, unc-97, sox-2, ina-1, frm-2, unc-70, spc-1, fox-1, egl-5, vab-3, F14B4.1, exc-9, ced-10, dct-1, egl-27, toca-1, W09G3.8, ptp-3,
puf-9, lin-39, pros-1, cnt-2, his-72, unc-6, ceh-16, let-607, hmg-1.1, mab-20, nono-1, dpy-14, cwn-2, grdn-1, sup-37, ergi-3, mel-11, pbrm-1, lsy-2, rhgf-2, rabr-1, casc-3, flh-2, Y54G11A.9, sym-2,
nsy-1, goa-1, pptr-1, pop-1, hmr-1, his-71, zag-1, hlh-14, C17H11.6, mig-10, pix-1, dhcr-7, flwr-1, sdn-1, cap-1, F47G4.4, mps-2, cst-1, ldb-1, pqn-80, lin-26, kin-32, crb-1, lrch-1, ceh-20,
lhpp-1, exc-4, let-418, dsh-1, ced-11, ergi-1, hrpa-1, cfz-2, nhr-49, sup-12, Y67D8C.9, ain-2, dpy-17, unc-5, T07A9.12, smp-1, egl-26, mig-2, let-526, elt-3, obr-3, mab-5, lin-66, chd-3, snx-27
